SC-25359 (FOXO4)
Homo sapiens, Harmonizome dataset NURSA Protein Complexes

Set type: protein complex
Association: protein-protein complex associations by identification of protein in complex recovered using IP-MS
Measurement: protein complex by immuno-precipitation followed by mass spectrometry

Genes (78):
ANKRD20A3P, HSPA2, PPIL4, DCD, SAMD9L, HSPA8, EEF1G, MMRN1, RPL11, AKAP8, HSPA5, RIF1, LGALS3, HNRNPR, PKD1, ATP6V1E1, HSPD1, LIMS2, TUBB, UBQLN1, LMNA, HNRNPU, NUCLEOLIN, EXOSC6, MON2,
BRD2, TTC9, TUBB2A, CEP44, ITPKB, VPS13B, XRCC6, HSPA1L, ETV6, RRM2, ERICH3, DDX56, HSPA6, ITGB4, MVP, ZNF43, PALLD, FUS, ASCC2, NEB, ESRP2, CDC5L, TCOF1, SERPINC1, TRPC4,
HSPA9, DLG5, HSPA1B, C4B, ABCD2, EPRS1, ACLY, NUMA1, FHOD3, LRCH4, TUBB6, SFPQ, GPHN, ANP32B, E2F2, SHKBP1, DSP, TUBA3E, TTN, HDAC11, XRCC5, VIM, ACTG2, CARMIL2, FLNA,
LRP2, TFAP2A, RHOB
